Organism: Homo sapiens
Source: Human Phenotype Ontology gene annotations

Genes with this phenotype in their diseases (3):
- FBXO11 (F-box protein 11): intellectual developmental disorder with dysmorphic facies and behavioral abnormalities (OMIM:618089, 1/20)
- HYAL2 (hyaluronidase 2): Muggenthaler-Chowdhury-Chioza syndrome (OMIM:621063, 1/6)
- PIGN (phosphatidylinositol glycan anchor biosynthesis class N): Multiple congenital anomalies-hypotonia-seizures syndrome (ORPHA:280633, occasional)

Phenotype: Prominent tragus
Increase posterolateral protrusion of the tragus.
Identifier: HP:0011271
Synonyms: Enlarged tragus; Hyperplastic tragus; Hypertrophic tragus; Large tragus; Tragus, prominent
Parent terms: is a Abnormal tragus morphology
